Relations of Homo sapiens URB1-AS1 in curated interaction databases, through Pathway Commons

URB1-AS1 interacts with CTNNB1 (BIND) [PMID 15304487]; DENND4A (BIND) [PMID 14980218]; E2F4 (BIND) [PMID 15525513, 15782160]; ESR1 (BIND) [PMID 15304487, 15345050, 16009131]; FAM9B (IntAct/BioGRID) [PMID 25416956]; FOXA1 (BIND) [PMID 16009131]; H3-4 (BIND) [PMID 15680324]; H4C1 (BIND) [PMID 15345777]; H4C11 (BIND) [PMID 15345777]; H4C12 (BIND) [PMID 15345777]; H4C13 (BIND) [PMID 15345777]; H4C14 (BIND) [PMID 15345777]; H4C15 (BIND) [PMID 15345777]; H4C16 (BIND) [PMID 15345777]; H4C2 (BIND) [PMID 15345777]; H4C3 (BIND) [PMID 15345777]; H4C4 (BIND) [PMID 15345777]; H4C5 (BIND) [PMID 15345777]; H4C6 (BIND) [PMID 15345777]; H4C8 (BIND) [PMID 15345777]; H4C9 (BIND) [PMID 15345777]; HEATR6 (BIND) [PMID 16009131]; MED1 (BIND) [PMID 15989967]; MED11 (BIND) [PMID 15989967]; MED19 (BIND) [PMID 15989967].
URB1-AS1 interacts with MED21 (BIND) [PMID 15989967]; MED25 (BIND) [PMID 15989967]; PADI4 (BIND) [PMID 15345777]; PNMA1 (IntAct/BioGRID) [PMID 25416956]; POLR2A (BIND) [PMID 15899964, 16009131]; PSMA3 (IntAct/BioGRID) [PMID 25416956]; RBL2 (BIND) [PMID 15525513]; SP1 (BIND) [PMID 14980218]; TAF1 (BIND) [PMID 15899964]; TNIP2 (BioGRID) [PMID 27609421]; TP53 (BIND) [PMID 14980218].